Gene set: Disorders of transmembrane transporters
Species: Homo sapiens
Database: Harmonizome dataset Reactome Pathways 2024
Link: https://reactome.org/PathwayBrowser/#/R-HSA-5619115
Set type: pathway
Association: protein-pathway associations from curated pathways
Measurement: association by literature curation

Genes (164):
AAAS, ABCA1, ABCA12, ABCA3, ABCB11, ABCB4, ABCB6, ABCC2, ABCC6, ABCC8, ABCC9, ABCD1, ABCD4, ABCG5, ABCG8, ADRM1, APOA1, AVP, AVPR1A, AVPR1B, AVPR2, BSG, CFTR, CP, DERL1,
DERL2, DERL3, ERLEC1, ERLIN1, ERLIN2, GCK, GCKR, HEPH, HK1, KCNJ11, LMBRD1, NDC1, NUP107, NUP133, NUP153, NUP155, NUP160, NUP188, NUP205, NUP210, NUP214, NUP35, NUP37, NUP42, NUP43,
NUP50, NUP54, NUP58, NUP62, NUP85, NUP88, NUP93, NUP98, OS9, POM121, POM121C, PSMA1, PSMA2, PSMA3, PSMA4, PSMA5, PSMA6, PSMA7, PSMB1, PSMB2, PSMB3, PSMB4, PSMB5, PSMB6, PSMB7,
PSMC1, PSMC2, PSMC3, PSMC4, PSMC5, PSMC6, PSMD1, PSMD11, PSMD12, PSMD13, PSMD14, PSMD2, PSMD3, PSMD6, PSMD7, PSMD8, RAE1, RANBP2, RHAG, RNF185, RNF5, RPS27A, SEC13, SEH1L, SEL1L,
SEM1, SLC11A2, SLC12A1, SLC12A3, SLC12A6, SLC16A1, SLC17A5, SLC17A8, SLC1A1, SLC1A3, SLC20A2, SLC22A12, SLC22A5, SLC24A1, SLC24A4, SLC24A5, SLC26A2, SLC26A3, SLC26A4, SLC27A4, SLC29A3, SLC2A1, SLC2A10, SLC2A2, SLC2A9,
SLC33A1, SLC34A1, SLC34A2, SLC34A3, SLC35A1, SLC35A2, SLC35A3, SLC35C1, SLC36A2, SLC39A4, SLC3A1, SLC3A2, SLC40A1, SLC4A1, SLC4A4, SLC5A1, SLC5A2, SLC5A5, SLC5A7, SLC67A1, SLC6A14, SLC6A18, SLC6A19, SLC6A2, SLC6A20,
SLC6A3, SLC6A5, SLC7A7, SLC7A9, SLC9A6, SLC9A9, SLCO1B1, SLCO1B3, SLCO2A1, TPR, UBA52, UBB, UBC, VCP
